# DCLK1

Organism: Homo sapiens
Source: Harmonizome dataset Pathway Commons Protein-Protein Interactions
Set type: interacting protein
Association: protein-protein associations from low-throughput or high-throughput protein-protein interaction data
Measurement: association by data aggregation

doublecortin-like kinase 1. This gene encodes a member of the protein kinase superfamily and the doublecortin family. The protein encoded by this gene contains two N-terminal doublecortin domains, which bind microtubules and regulate microtubule polymerization, a C-terminal serine/threonine protein kinase domain, which shows substantial homology to Ca2+/calmodulin-dependent protein kinase, and a serine/proline-rich domain in between the doublecortin and the protein kinase domains, which mediates multiple protein-protein interactions. The microtubule-polymerizing activity of the encoded protein is independent of its protein kinase activity. The encoded protein is involved in several different cellular processes, including neuronal migration, retrograde transport, neuronal apoptosis and neurogenesis. This gene is up-regulated by brain-derived neurotrophic factor and associated with memory and general cognitive abilities. Multiple transcript variants generated by two alternative promoter usage and alternative splicing have been reported, but the full-length nature and biological validity of some variants have not been defined. These variants encode different isoforms, which are differentially expressed and have different kinase activities.[provided by RefSeq, Sep 2010] (NCBI Entrez Gene Database, 9201)

Genes (3):
APP CFTR MYC

Link: http://www.ncbi.nlm.nih.gov/gene/9201
